Gene list: Blood Endothelial Cell (id:68)
Species: Homo sapiens
Database: Enrichr library HuBMAP ASCT plus B augmented w RNAseq Coexpression
Set type: marker genes of a cell type
Resource: https://hubmapconsortium.github.io/ccf-asct-reporter/

Genes (102):
A2M, ABCA8, ACKR1, ACVRL1, ADGRF5, ADGRL4, ANGPTL2, ANO1, APLNR, APOD, AQP1, ARHGEF15, ARHGEF37, BCAM, BGN, C1QB, C1QC, C1QTNF5, C1R, C1S, C7, CCL14, CCL21, CD34, CDH5,
CLEC14A, CLEC3B, COL16A1, COL3A1, COX4I2, COX7A1, CRYAB, CX3CL1, CXCL12, CYYR1, DCN, DLL4, DPT, ECSCR, EDNRB, EPAS1, FGD5, FHL5, FMO2, FMOD, FRZB, GJA4, GJA5, GPIHBP1, GPX3,
GSN, HTRA1, IFI27, IGFBP5, IL33, IL34, ISLR, KDR, LDB2, LMOD1, LUM, LYVE1, MAOA, MAOB, MGP, MMRN2, MXRA5, NPDC1, PALMD, PLPP3, PLSCR4, PLVAP, PODN, POSTN, PTPRB,
RAI2, RAMP2, RAMP3, RARRES2, RASL12, REM1, RGS5, RNASE1, ROBO4, SELE, SERPING1, SHC2, SLCO2A1, SMOC2, SOD3, SOX17, SPARCL1, SYNPO, TDRD10, TEK, TIMP3, TM4SF1, TM4SF18, TNS1, TNS2,
VCAM1, VWF
